# hypogonadotropic hypogonadism 6 with or without anosmia

Organism: Homo sapiens
Source: Rat Genome Database disease ontology annotations
Evidence codes: IAGP association of genotype and phenotype

A hypogonadotropic hypogonadism that is characterized by autosomal dominant inheritance and has material basis in heterozygous mutation in the FGF8 gene on chromosome 10q24, sometimes in association with mutation in another gene.

Genes annotated directly (1):
- FGF8 (fibroblast growth factor 8): IAGP from ClinVar; IAGP from OMIM; IAGP from ClinVar PMID:17360555; 4 more

Identifier: DOID:0090086
Synonyms: FGF8-RELATED CONDITION; HH6
Parent terms: is a autosomal dominant disease; is a hypogonadotropic hypogonadism
